Organism: Homo sapiens
Source: miEAA, GO Annotations indirect mature

microRNAs (32):
hsa-miR-6511b-5p, hsa-miR-4427, hsa-miR-4533, hsa-miR-6836-5p, hsa-miR-137-3p, hsa-miR-622, hsa-miR-16-5p, hsa-miR-3680-5p, hsa-miR-5187-3p, hsa-miR-6750-3p, hsa-miR-183-3p, hsa-let-7b-5p, hsa-miR-4476, hsa-miR-30a-5p, hsa-miR-6811-5p, hsa-miR-4635, hsa-miR-570-3p, hsa-miR-6876-5p, hsa-miR-3614-5p, hsa-miR-6500-3p, hsa-miR-367-3p, hsa-miR-25-3p, hsa-miR-32-5p, hsa-miR-4764-3p, hsa-miR-4680-3p,
hsa-miR-1909-3p, hsa-miR-9500, hsa-miR-6132, hsa-miR-363-3p, hsa-miR-92a-3p, hsa-miR-6722-3p, hsa-miR-92b-3p

microRNA set: metallochaperone activity (GO:0016530)
